Organism: Homo sapiens
Source: Harmonizome dataset DGIdb Drug Targets 2026
Set type: drug
Association: protein-drug associations by data aggregation and curation
Measurement: association by data aggregation

Genes (16):
ERBB2 TUBA1C TUBB2B TUBA3E TUBA3C TUBB4A TUBA4A TUBB3 TUBB6 TUBB8 TUBA1B TUBA1A TUBB4B TUBB2A TUBB1 TUBB

Gene list: DISITAMAB VEDOTIN
Link: https://dgidb.org/results?searchType=drug&searchTerms=DISITAMAB VEDOTIN
